Organism: Homo sapiens
Source: Enrichr library PFOCR Pathways 2023
Set type: genes read from a pathway figure of a published paper
Resource: https://pfocr.wikipathways.org/

Genes (9):
- AQP7 (aquaporin 7)
- CPT2 (carnitine palmitoyltransferase 2)
- FABP3 (fatty acid binding protein 3)
- ILK (integrin linked kinase)
- LPL (lipoprotein lipase)
- PLTP (phospholipid transfer protein)
- SCD (stearoyl-CoA desaturase)
- UBC (ubiquitin C)
- UCP1 (uncoupling protein 1)

Gene list: PMC4591129 F3
Study: PMC4591129
